Organism: Caenorhabditis elegans
Source: WormBase development annotations

Genes expressed at this stage: WBPaper00040986 (111):
- alr-1 (Homeobox ARX homolog alr-1)
- aptf-4 (Transcription factor aptf-4)
- attf-2 (AT hook Transcription Factor family)
- attf-4 (AT hook-containing protein attf-4)
- B0310.2 (C2H2-type domain-containing protein;Putative zinc finger protein B0310.2)
- C25D7.10 (TPT domain-containing protein)
- C50F7.5 (Basic proline-rich protein)
- cdc-5L (Cell division cycle 5-like protein)
- ceh-16 (Homeobox protein engrailed-like ceh-16)
- ceh-21 (Homeobox protein ceh-21)
- ceh-27 (Homeobox domain-containing protein)
- ceh-36 (Homeobox protein ceh-36)
- ceh-41 (Homeobox domain-containing protein)
- ceh-43 (Homeobox domain-containing protein;Homeobox protein ceh-43)
- ceh-6 (Homeobox protein ceh-6)
- cep-1 (Transcription factor cep-1)
- cnd-1 (Neurogenic differentiation factor 1)
- cwn-1 (Protein Wnt-1)
- dhhc-10 (Palmitoyltransferase)
- die-1 (C2H2-type domain-containing protein)
- dmd-4 (Doublesex- and mab-3-related transcription factor dmd-4)
- dpl-1 (Transcription factor dpl-1)
- dpy-31 (Zinc metalloproteinase dpy-31)
- dsl-1 (Delta-like protein dsl-1)
- eef-1A.1 (Elongation factor 1-alpha)
- egl-27 (Egg-laying defective protein 27;GATA-type domain-containing protein)
- egl-5 (Homeobox protein egl-5)
- elt-1 (GATA-type domain-containing protein;Transcription factor elt-1)
- elt-2 (Transcription factor elt-2)
- elt-6 (Transcription factor elt-6)
- eor-1 (C2H2-type domain-containing protein;Zinc finger protein)
- F16B12.6 (DUF7747 domain-containing protein)
- F21D5.9 (C2H2-type domain-containing protein)
- fkh-4 (Forkhead box protein fkh-4)
- gadr-1 (pseudo)
- glp-1 (glp-1/Notch intracellular domain)
- his-72 (Histone H3.3 type 2)
- hlh-1 (Myoblast determination protein 1 homolog)
- hlh-16 (BHLH domain-containing protein)
- hlh-26 (Helix-loop-helix protein 26)
- hlh-3 (Helix-loop-helix protein 3)
- hmg-1.2 (High mobility group protein 1.2)
- hmg-11 (HMG)
- hnd-1 (Hand transcription factor 1)
- hsp-3 (Heat shock 70 kDa protein C)
- irx-1 (Putative iroquois-class homeodomain protein irx-1)
- isw-1 (Chromatin-remodeling complex ATPase chain isw-1)
- lgmn-1 (legumain)
- lin-1 (ETS domain-containing protein)
- lin-11 (Protein lin-11)
- lin-13 (Zinc finger protein lin-13)
- lin-26 (Transcription factor lin-26)
- lin-32 (Protein lin-32)
- lin-39 (Homeobox protein lin-39)
- lir-2 (C2H2-type domain-containing protein)
- lsy-27 (Zinc finger protein lsy-27)
- mab-5 (Homeobox protein mab-5)
- madf-10 (MADF domain-containing protein)
- mel-28 (Protein mel-28)
- mep-1 (MOG interacting and ectopic P-granules protein 1)
- mir-57 (ncRNA)
- mml-1 (BHLH domain-containing protein;Protein WBSCR14 homolog)
- mnm-2 (Zinc finger protein mnm-2)
- moe-3 (CCCH-type zinc finger protein moe-3)
- myrf-2 (Myelin regulatory factor homolog 2, N-terminal)
- nfyb-1 (Nuclear transcription factor Y subunit nfyb-1)
- nhr-171 (Nuclear receptor domain-containing protein)
- nhr-2 (Nuclear hormone receptor family member nhr-2)
- nhr-23 (Nuclear hormone receptor family member nhr-23)
- nhr-25 (Nuclear hormone receptor family member nhr-25)
- nhr-49 (NR LBD domain-containing protein;Nuclear hormone receptor family member nhr-49)
- nhr-57 (Nuclear hormone receptor family member nhr-57)
- nhr-67 (Nuclear hormone receptor family member nhr-67)
- nhr-68 (NR LBD domain-containing protein;Nuclear hormone receptor family member nhr-68)
- nhr-69 (Nuclear hormone receptor family member nhr-69)
- nhr-79 (Nuclear hormone receptor family member nhr-79;Nuclear receptor domain-containing protein)
- nob-1 (Homeobox protein nob-1)
- pal-1 (Homeobox protein pal-1)
- pax-3 (Paired box protein 3 homolog)
- pbrm-1 (Bromo domain-containing protein;HMG box domain-containing protein)
- pes-1 (Forkhead box protein pes-1)
- pgp-2 (ABC-type xenobiotic transporter)
- pgp-3 (Multidrug resistance protein pgp-3)
- pha-4 (Defective pharyngeal development protein 4)
- pros-1 (Homeobox protein prospero homolog 1)
- R144.3 (C2H2-type domain-containing protein)
- rbm-26 (C3H1-type domain-containing protein;RRM domain-containing protein)
- ref-1 (Regulator of fusion ref-1)
- ref-2 (Zinc finger transcription factor ref-2)
- saeg-2 (Suppressor of activated egl-4 protein 2)
- sdz-28 (BTB domain-containing protein)
- sdz-38 (C2H2-type domain-containing protein)
- sea-1 (T-box transcription factor 18)
- skr-8 (Skp1-related protein)
- sma-9 (Transcription factor sma-9)
- sup-37 (C2H2-type domain-containing protein)
- swsn-7 (ARID domain-containing protein;SWI/SNF chromatin remodeling complex subunit swsn-7)
- T22C8.3 (C2H2-type domain-containing protein)
- tbx-11 (Putative T-box protein 11)
- tbx-35 (T-box transcription factor tbx-35)
- tbx-38 (T-box protein 38)
- tbx-8 (T-box transcription factor tbx-8)
- tbx-9 (T-box transcription factor tbx-9)
- tlp-1 (Zinc finger protein tlp-1)
- tps-2 (Alpha,alpha-trehalose-phosphate synthase;Trehalose-6-phosphate phosphatase C-terminal domain-containing protein)
- ttx-3 (LIM/homeobox protein ttx-3)
- unc-130 (Forkhead box protein unc-130)
- vab-7 (Homeobox protein vab-7)
- zip-8 (bZIP transcription factor 8)
- zip-9 (BZIP domain-containing protein)
- ZK185.1 (C2H2-type domain-containing protein;Coiled-coil domain-containing protein 52)

Life stage: 199 min post first-cleavage Ce
The time period encompassing the 199th minute post first cleavage at 20 Centigrade with respect to Sulston's lineage tree.
Identifier: WBls:0000310
Parent terms: is a occurrent; is a C. elegans life stage occurring during gastrulation; part of gastrulating embryo Ce
